Organism: Macaca mulatta
Source: Gene Ontology annotations
Aspect: biological process
Evidence codes: IEA electronic annotation

Genes annotated directly: involved in, IEA (6):
EFNA3, LYN, EPHA4, ROCK2, EFNA1, AGER

Further genes annotated to more specific terms (11):
ABCG1, CASP3, CHRNA7, CLU, GSAP, IFNG, IFNGR1, PICALM, RECK, SLC2A13, TNF

GO term: positive regulation of amyloid precursor protein catabolic process
Any process that activates or increases the frequency, rate or extent of amyloid precursor protein catabolic process.
Identifier: GO:1902993
Synonyms: positive regulation of amyloid precursor protein breakdown; positive regulation of amyloid precursor protein catabolism; positive regulation of amyloid precursor protein degradation; positive regulation of APP catabolic process; positive regulation of APP catabolism; up regulation of amyloid precursor protein breakdown
Parent terms: is a positive regulation of protein metabolic process; is a regulation of amyloid precursor protein catabolic process
Regulates: positively regulates amyloid precursor protein catabolic process
Child terms with annotated genes: positive regulation of amyloid-beta formation (14)
